Organism: Danio rerio
Source: Gene Ontology annotations
Aspect: biological process
Evidence codes: IMP mutant phenotype

Genes annotated directly (1):
- smpx (small muscle protein X-linked): acts upstream of or within, IMP PMID:34204426

GO term: regulation of mechanosensory behavior
Any process that modulates the frequency, rate or extent of mechanosensory behavior.
Identifier: GO:1905790
Synonyms: regulation of behavioral response to mechanical stimulus; regulation of behavioural response to mechanical stimulus; regulation of mechanosensory behaviour
Parent terms: is a regulation of response to external stimulus; is a regulation of behavior
Regulates: regulates mechanosensory behavior
